# chronic progressive external ophthalmoplegia

Organism: Danio rerio
Source: Alliance of Genome Resources disease annotations
Evidence codes: IEA electronic annotation

A mitochondrial myopathy characterized by weakness of extraocular muscles, usually evident from bilateral ptosis and/or ophthalmoplegia, that has material basis in mitochondrial DNA deletions.

Associated genes (3):
- slc25a4 (solute carrier family 25 member 4): implicated via orthology, IEA based on SLC25A4 (Hsa)
- polg (polymerase (DNA directed), gamma): implicated via orthology, IEA based on POLG (Hsa)
- twnk (twinkle mtDNA helicase): implicated via orthology, IEA based on TWNK (Hsa)

Further genes annotated to more specific terms (12):
- dguok (deoxyguanosine kinase)
- dna2 (DNA replication helicase/nuclease 2)
- polg2 (polymerase (DNA directed), gamma 2, accessory subunit)
- rnaseh1 (ribonuclease H1)
- rrm1 (ribonucleotide reductase M1 polypeptide)
- rrm2b (ribonucleotide reductase M2 b)
- si:dkey-251i10.1 (si:dkey-251i10.1)
- slc25a5 (solute carrier family 25 member 5)
- slc25a6 (solute carrier family 25 member 6)
- tfam (transcription factor A, mitochondrial)
- tk2 (thymidine kinase 2)
- top3a (DNA topoisomerase III alpha)

Identifier: DOID:12558
Synonyms: CPEO; Graefe's disease; Graefe disease; Mitochondrial Ocular Myopathy; ocular muscular dystrophy; Ocular Myopathy of Von Graefe Fuchs
Parent terms: is a ophthalmoplegia; is a mitochondrial myopathy
Child terms with annotated genes: autosomal dominant progressive external ophthalmoplegia with mitochondrial DNA deletions 2 (4); autosomal dominant progressive external ophthalmoplegia with mitochondrial DNA deletions 5 (2); autosomal dominant progressive external ophthalmoplegia with mitochondrial DNA deletions 6 (1); autosomal dominant progressive external ophthalmoplegia with mitochondrial DNA deletions 3 (1); autosomal dominant progressive external ophthalmoplegia 1 (1); autosomal dominant progressive external ophthalmoplegia with mitochondrial DNA deletions 4 (2); Kearns-Sayre syndrome (1); Progressive External Ophthalmoplegia with Mitochondrial DNA Deletions, Autosomal Recessive (6)
